Organism: Homo sapiens
Source: ChEA3 tissue library, cervix
Content: genes co-expressed with the factor in samples of this tissue

Co-expressed genes (300):
SLIT2, ZNF853, GJA1, JAM3, CRYM, UCHL1, MRPL9P1, LHFPL6, SLC7A3, MAGED1, CTNNA3, ZNF711, ALDH1A1, LRRTM3, PNMA6A, BNC2, SERP2, EFNB3, MAGED4, ZNF287, LRRTM1, MAGED4B, PCSK1N, NUDT11, KCNC1,
PURG, C19orf18, SNCA, DPYSL4, GSTA4, SOX5, CH17-472G23.1, FAM90A11, COL11A1, TUBB3, ZNF849P, ZNF502, CACNG7, TUBB2B, FNDC4, SEMA3E, RNF128, MGARP, NID1, SMARCA1, NPTX2, APBB1, TMEFF1, HSD17B14, RAB9B,
RHOJ, TMEM150C, CELF2, IGFBP2, MYOZ2, PRKAR2B, RP11-974F13.1, FGF20, TMSB15A, SYNPO2, CYP39A1, KIF5A, GSC, KCNH2, SOX4, JCAD, SGCG, ZNF606, ADAM23, RNF144A, SYT3, NAP1L3, FOXG1, SPMIP2, TECTA,
SYT11, RP11-673C5.1, NEO1, MVB12B, CYS1, SMO, RET, WASF3, TRIM9, CH507-236L23.2, CH507-338C24.2, LRCH2, SOSTDC1, TATDN2P3, EHD3, NR2F1, CLIP3, HAPLN4, ID4, RBM22P3, ZMYND12, ZSCAN1, AMOT, CRMP1, IL17RD,
MTCL3, ETV1, MAP6, THY1, RP11-566K19.5, TUBA1A, CNTNAP3P1, VPS37D, GPRASP2, LRRC66, MIMS2, MFAP5, METTL24, MARCKSL1, PLPP4, MAP1B, FAM171A1, PPM1E, HFM1, GNG8, C14orf132, TEK, RSPO1, RNF11, SMIM17,
MEX3B, TMEM132D, SLC26A10P, PCDHGA4, PDZRN3, TCEAL2, NMBR, RP11-404K5.2, KIF5C, LRFN5, HOXD13, MMP16, RGS4, DNAI3, DPP4, EML1, CMTM3, RCAN2, SGCD, PARP1P2, GRID2, PRR16, CNN3, PPP1R1A, NDN,
PKIG, RP11-746M1.2, HYDIN2, LTBP2, PIANP, PCDHB5, ZNF454, RP11-178C3.8, CSRNP3, CLIC4, SFRP1, STON1, GRIA3, FAP, PNMA8B, TENM4, SNCAIP, RAB39B, CCDC178, POSTN, CORO2B, SALL2, OLFML3, MICU3, FRZB,
MAP1A, RP11-517P14.7, DIXDC1, MOXD1, HPSE2, MEGF10, SP3P, ALDH1A2, GNA14, DOK5, MEIS3, KIF3C, HEPH, ACSS3, PCDHGA3, C1QTNF7, MDK, COL5A2, PCDHGB7, SEPTIN11, ZNF436, MAPK10, ANK2, LRRC17, SMAD9,
RP11-404K5.1, HCRTR2, SOX8, EPS8, PNMA8A, PTN, TMEM200A, TINAG, TMEM35A, TCEAL7, PCDHGA12, ADAM2, CDO1, LL0XNC01-240C2.1, SULF1, H2BW2, CTHRC1, SUMO1P1, FAM131B, FIBIN, CTSK, TRHDE, PAMR1, COL14A1, MGP,
BRINP1, IL33, ARB2A, MFAP4, KCND2, HIC1, PCDHGB4, IRS1, CA8, SGIP1, LUM, CTSO, NLGN1, TMEM252, SELENOP, MMP23A, STMN2, SPATA18, MSANTD3-TMEFF1, CNRIP1, PALM3, XG, RP11-1180F24.1, PKD2, EMILIN1,
NFASC, COL21A1, NR2F2, LHCGR, GPNMB, ADCY8, PCDHGA11, KIAA1755, AKAP19, CALD1, MYO1D, NEFM, RXFP1, CDH13, DACH1, TP53TG3GP, CCDC184, SPON2, KLHL4, ARHGAP24, FAT3, ST8SIA2, MMP2, TSPYL5, MRPS36P5,
MMRN1, SNPH, SNCB, ZNF705G, LY6H, RBM24, KCTD17, C12orf75, MC4R, APBB2, GTF2A1L, TPST1, DIP2C, RP11-578F21.10, MAGEL2, PTGDR, C2orf69P1, TMEM204, DCAF12L2, UBL3, F2R, CCDC140, CCL11, FIG4, RASL12

Transcription factor: ZFHX4 (zinc finger homeobox 4)
